Organism: Homo sapiens
Source: Enrichr library Rummagene signatures
Set type: gene sets mined from supplementary tables of open-access papers
Resource: https://rummagene.com/

Labelled up (26):
SREBF1, REPIN1, ARNT, HNF4A, GATA6, HSF1, JUN, GATA3, ZIC3, TCF3, PATZ1, TP53, NFE2, STAT1, GATA2, HMX1, HNF1A, BACH1, MYCN, NF1, EGR3, RREB1, ATF6, BACH2, MYOD1,
GTF3A

Gene set: PMC5335570-srep43598-s2.xls-DAVID TFBT UP-Term
Study: PMC5335570
